Disease: craniosynostosis 2
Species: Homo sapiens
Database: Rat Genome Database disease ontology annotations
Description: A craniosynostosis characterized by a highly variable craniosynostosis with frontal bossing, turribrachycephaly and cloverleaf skull anomaly that has material basis in heterozygous mutation in the MSX2 gene on chromosome 5q35.
Identifier: DOID:0061009
Synonyms: craniosynostosis, Boston-type; craniosynostosis, type 2; craniosynostosis, Warman-type; CRS2; CSB; Warman-Mulliken-Hayward syndrome
Parent terms: is a autosomal dominant disease; is a visual epilepsy; is a syndrome; is a craniosynostosis
Evidence codes: EXP inferred from experiment; IAGP association of genotype and phenotype

Genes annotated directly (1):
- MSX2 (msh homeobox 2): EXP from CTD; IAGP from ClinVar; IAGP from OMIM; 5 more
